Organism: Homo sapiens
Source: Enrichr library Rummagene signatures
Set type: gene sets mined from supplementary tables of open-access papers
Resource: https://rummagene.com/

Labelled down (18):
- A2M (alpha-2-macroglobulin)
- CCN1 (cellular communication network factor 1)
- CDH1 (cadherin 1)
- EGFL7 (EGF like domain multiple 7)
- EGR1 (early growth response 1)
- FPGT-TNNI3K (FPGT-TNNI3K readthrough)
- FXYD3 (FXYD domain containing ion transport regulator 3)
- GALNT3 (polypeptide N-acetylgalactosaminyltransferase 3)
- ITGB2 (integrin subunit beta 2)
- MST1R (macrophage stimulating 1 receptor)
- NCS1 (neuronal calcium sensor 1)
- PPP1R3F (protein phosphatase 1 regulatory subunit 3F)
- SCD (stearoyl-CoA desaturase)
- SPRY1 (sprouty RTK signaling antagonist 1)
- TAT (tyrosine aminotransferase)
- TGFBR3 (transforming growth factor beta receptor 3)
- TNNI3K (TNNI3 interacting kinase)
- VCAN (versican)

Set: PMC7672319-mmc4.xlsx-ApoptosisMSigDB62 ORdeath-HERNANDEZ MITOTIC ARREST BY DOCETAXEL 2 DN
Study: PMC7672319
